Organism: Homo sapiens
Source: Rat Genome Database disease ontology annotations
Evidence codes: IAGP association of genotype and phenotype

Genes annotated directly (1):
- RARS1 (arginyl-tRNA synthetase 1): IAGP from ClinVar; IAGP from OMIM; IAGP from ClinVar PMID:24777941; 2 more

Disease: hypomyelinating leukodystrophy 9
A hypomyelinating leukodystrophy characterized by delayed psychomotor development, spasticity, and nystagmus starting in the first year of life that has material basis in compound heterozygous mutation in the RARS gene on chromosome 5q34.
Identifier: DOID:0060791
Synonyms: HLD9; RARS1-RELATED CONDITION; RARS-related autosomal recessive hypomyelinating leukodystrophy; RARS-RELATED DISORDERS
Parent terms: is a autosomal recessive disease; is a hypomyelinating leukodystrophy
